Organism: Xenopus tropicalis
Source: Alliance of Genome Resources disease annotations
Evidence codes: IEA electronic annotation

Associated genes (3):
- krt78 (keratin 78, gene 1): implicated via orthology, IEA based on KRT1 (Hsa)
- krt78.2 (keratin 78, gene 2): implicated via orthology, IEA based on KRT1 (Hsa)
- krt78.4 (keratin 78, gene 4): implicated via orthology, IEA based on KRT1 (Hsa)

Disease: epidermolytic hyperkeratosis 1
An epidermolytic hyperkeratosis that is characterized in adulthood by warty flexural hyperkeratosis with fewer erosions and blisters and that usually presents at birth with erythema and blistering and that has material basis in heterozygous mutation in the keratin-1 gene (KRT1) on chromosome 12q13.
Identifier: DOID:0081358
Synonyms: EHK1
Parent terms: is a autosomal dominant disease; is a epidermolytic hyperkeratosis
